Starch and Sucrose Metabolism
Mus musculus, PathWhiz, Enrichment Map gene sets

Identifier: PW000150
Note: members projected from human orthologs

Genes (15):
Gys2, Ugdh, Gck, Mgam, Gpi1, Gusb, Pgm2l1, Amy2a5, Gbe1, Agl, Sis, Pgm1, Hk2, Pygl, Ugp2
